# autosomal dominant nonsyndromic deafness 87

Organism: Danio rerio
Source: Alliance of Genome Resources disease annotations
Evidence codes: IEA electronic annotation

An autosomal dominant nonsyndromic deafness characterized by prelingual profound sensorineural hearing loss with inner ear anomalies, including cochlear maldevelopment, absence of the osseous spiral lamina, and/or an enlarged vestibular aqueduct that has material basis in heterozygous mutation in the PI4KB gene on chromosome 1q21.

Associated genes (1):
- pi4kb (phosphatidylinositol 4-kinase, catalytic, beta): implicated via orthology, IEA based on PI4KB (Hsa)

Identifier: DOID:0070606
Synonyms: Deafness, autosomal dominant 87; DFNA87; PI4KB-RELATED CONDITION
Parent terms: is a autosomal dominant nonsyndromic deafness
